oxidoreductase complex
Macaca mulatta, Gene Ontology annotations

Any protein complex that possesses oxidoreductase activity.

Identifier: GO:1990204
Synonyms: oxidation-reduction complex; redox complex
Parent terms: is a catalytic complex
Child terms with annotated genes: glycine cleavage complex (2); ribonucleoside-diphosphate reductase complex (3); procollagen-proline 4-dioxygenase complex (4); NADH dehydrogenase complex (52); fatty acid beta-oxidation multienzyme complex (3); NADPH oxidase complex (16); alpha-ketoacid dehydrogenase complex (21); isocitrate dehydrogenase complex (NAD+) (3); respiratory chain complex II (succinate dehydrogenase) (6); respiratory chain complex III (12); respiratory chain complex IV (25); catalase complex (1); thioredoxin-disulfide reductase complex (1); GMP reductase complex (2); pyrroline-5-carboxylate reductase complex (1); nitric-oxide synthase complex (2)
Aspect: cellular component
Evidence codes: IEA electronic annotation

Genes annotated directly (2):
- CBR4 (carbonyl reductase 4): part of, IEA
- HSD17B8 (hydroxysteroid 17-beta dehydrogenase 8): part of, IEA

Further genes annotated to more specific terms (154):
A0A1D5RE69, A0A1D5RG69, A0A1D5RI93, A0A5F7Z7D4, A0A5F7ZJ50, A0A5F7ZUH3, A0A5F8AHP4, A0A5F8AKN5, A0A5K1VQ37, ABHD11, AMT, BCKDHA, BCKDHB, CAT, COX1, COX2, COX3, COX4I1, COX4I2, COX5A, COX5B, COX6A2, COX6B1, COX6B2, COX6C,
COX7A1, COX7A2, COX7A2L, COX7B, COX7B2, COX7C, COX8A, COX8C, COXFA4, CYB5B, CYB5R3, CYBA, CYBB, CYC1, CYTB, DBT, DLAT, DLD, DLST, DUOX1, DUOX2, DUOXA1, DUOXA2, F7CFF5, F7CRT4,
F7EJW4, GCSH, GMPR, GMPR2, HADHA, HADHB, IDH3A, IDH3B, IDH3G, KAT2A, KCTD14, KGD4, LOC114669847, LOC693506, LOC696956, LOC700087, LOC701966, LOC702309, LOC704978, LOC705178, LOC707227, LOC711326, LOC721639, MT-CO2, NCF1,
NCF2, NCF4, ND1, ND2, ND3, ND4, ND4L, ND5, NDUFA1, NDUFA10, NDUFA11, NDUFA12, NDUFA13, NDUFA2, NDUFA3, NDUFA5, NDUFA6, NDUFA8, NDUFAB1, NDUFAF2, NDUFB1, NDUFB10, NDUFB11, NDUFB2, NDUFB3,
NDUFB4, NDUFB5, NDUFB7, NDUFB8, NDUFB9, NDUFC1, NDUFC2, NDUFS1, NDUFS2, NDUFS3, NDUFS4, NDUFS6, NDUFS7, NDUFS8, NDUFV1, NDUFV2, NDUFV3, NOX1, NOX3, NOX4, NOX5, NOXA1, NOXO1, OGDH, OGDHL,
P4HA1, P4HA2, P4HA3, P4HB, PDHA1, PDHA2, PDHB, PDHX, PDK1, PDK2, PRPF31, PYCR1, RAC2, RRM1, RRM2, RRM2B, SDHA, SDHC, SDHD, SEC61A2, TXNRD1, UQCR11, UQCRB, UQCRC1, UQCRC2,
UQCRFS1, UQCRH, UQCRQ, YJEFN3
